Organism: Homo sapiens
Source: Harmonizome dataset JASPAR Predicted Human Transcription Factor Targets 2025
Set type: transcription factor
Association: target gene-transcription factor associations predicted using known transcription factor binding site motifs
Measurement: association by computational motif search

Genes (177):
H4C15, PRR20E, H3C7, CYP3A7-CYP3A51P, KYAT1, CDC27, PPP1R2C, ZNF417, POTEB3, PPP2R3B, PBLD, SCAND3, TBC1D3K, OOSP2, MRPL30, GPHRA, S100G, MIA3, PPIAL4E, OR52E1, NDUFS1, EEF1B2, OR8S1, IFTAP, ABHD4,
ZNF664, TOX4, DIRAS3, ADH1C, SH3BGRL, LRRC8A, ANAPC13, SMPX, POTEI, POLGARF, PKDCC, TFIP11, ACSL5, UBR4, ZNF830, SNRPF, PSMD9, RBMS3, ATAD1, OR2T5, LIPJ, LMBRD1, PTGER2, CDC7, OR8B3,
DDX5, NHP2, RBL1, BHLHE22, MS4A3, C1QBP, AGL, ZHX2, TSGA10, LIPT1, EIF1AD, LONRF3, GDNF, HEY1, SOCS4, CLEC1B, OR2T10, OR14A16, GTF2I, RECQL5, SAP30BP, ZNF197, P2RY13, ZSCAN9, MED12,
SPCS2, XRRA1, OLR1, CLDN10, DEFB121, PSMB9, KRTAP21-1, BRIP1, UBAP1L, OR2T8, USP50, BTN3A3, PTPN12, PCDHB16, TRIM13, SMARCA5, ADGRF5, CHCHD5, KIAA0408, CTSV, PNKD, COX11, IGFL3, CHMP7, THRSP,
MS4A13, CYBB, RAC2, IL36RN, ODF2L, NDUFA2, KRABD5, SGK1, UFD1, CCDC191, TMC3, OR8B2, FPGT, FPGT-TNNI3K, LRRIQ3, TDP1, ZBTB8B, CPA4, SRP72, ELOF1, ESR2, ERC1, RAD52, ENAM, TAF3,
NFATC2, ZNF765, NOSTRIN, ARL2, GAR1, SPANXA2, PRDM1, KLRF1, PSMD10, ATG4A, MRGPRX2, MITD1, CNTNAP3, CCDC182, NGDN, RBM25, TBC1D3G, DUT-AS1, FBXO3, SSU72L6, FOXJ1, ZFYVE9, ABCA4, NGLY1, ASB5,
PIMREG, LCA5L, NSUN3, ADAM12, KDELR2, SNW1, XIRP2, HID1, COL4A2, PIGL, PCDHB4, ZMAT3, LAMA2, ZBED8, SEZ6, SRGAP2, KLRF2, EYS, SLC39A13-AS1, DOT1L, ICE1, OR14C36, CYP2U1, DDAH1, PPM1D,
HSD17B4, PIGC

Gene list: OVOL1
ovo-like zinc finger 1. This gene encodes a putative zinc finger containing transcription factor that is highly similar to homologous protein in Drosophila and mouse. Based on known functions in these species, this protein is likely involved in hair formation and spermatogenesis in human as well. [provided by RefSeq, Aug 2011] (NCBI Entrez Gene Database, 5017)
Link: https://ncbi.nlm.nih.gov/gene/5017
